# positive regulation of axon guidance

Organism: Rattus norvegicus
Source: Gene Ontology annotations
Aspect: biological process
Evidence codes: IMP mutant phenotype; ISO sequence orthology; ISS sequence or structural similarity

Any process that activates or increases the frequency, rate or extent of axon guidance.

Genes annotated directly (2):
- Robo3 (roundabout guidance receptor 3): involved in, IMP PMID:24936616
- Tubb2b (tubulin, beta 2B class IIb): involved in, ISS; ISO

Further genes annotated to more specific terms (1):
- Atoh7 (atonal bHLH transcription factor 7)

Identifier: GO:1902669
Synonyms: positive regulation of axon pathfinding; up regulation of axon guidance; up regulation of axon pathfinding; up-regulation of axon guidance; up-regulation of axon pathfinding; upregulation of axon guidance
Parent terms: is a positive regulation of neuron projection development; is a regulation of axon guidance
Regulates: positively regulates axon guidance
Child terms with annotated genes: positive regulation of retinal ganglion cell axon guidance (1)
